Organism: Homo sapiens
Source: ChEA3 tissue library, heart
Content: genes co-expressed with the factor in samples of this tissue

Co-expressed genes (300):
SPATA33, FAM227B, TMEM218, ZNF239, TAGAP, HTN1, TESK2, TRPM8, FAM186B, BANK1, KRT8P50, TTLL11, QTRT2, PACC1, GP1BA, NWD1, BSN, TRPV3, RP4-673D20.3, WNT4, OPRK1, MIA2, RP11-482L11.1, RP11-578F21.4, AMER2,
RP11-713H12.2, FKBP1C, ZNF112, AC018442.1, GPR88, MARK2P17, GLRA4, WDR87, RGL4, HSPA8P5, DRC1, CALHM4, RP11-146F11.3, OR2T3, RP11-359P18.7, OR5M7P, KRT8P42, RP11-209D20.2, FEN1P1, MCHR1, KRT83, AC009120.8, GOLM2P1, KRT8P13, RPL23AP75,
SLC25A1P1, FAM170A, MUCL1, CYP4F22, RP11-510M2.4, VN1R64P, GPR32, OR2T34, HDGFL1, OR10G9, DBX1, KRT8P34, KRT8P21, KRT8P37, RGSL1, ELMOD1, SYCN, NMUR2, COL6A5, RPSAP52, ESPNL, RP11-334L9.1, ABHD1, SLC35D4, SH2D4B,
SLAMF6, STPG1, SLC7A4, OSM, FPR2, CYP27C1, C7orf25, RBP5, ADAMTS7P3, SLC6A20, HOXA11, ZNF177, SLC14A2, ADAMTS17, SORCS2, ZNF584, CHRNB2, FOXD1, SEC14L4, DHRS2, RTN4RL2, SLC10A6, SLC13A3, ZNF596, TTLL10,
DPY19L2P3, TLCD3B, NFKBID, PTPN6, CCHCR1, SNX20, DNALI1, NCR3LG1, CTNNA2, SLC35E2A, NECTIN3, F2, GMEB2, LBX2, PABPC5, GLB1L3, SYK, KXD1, SLC25A38, PPP1R1B, APLF, MED19, PTPRN2, RSKR, APBA1,
STK31, RPH3AL, ALOX5AP, LEO1, HOMER2, CEP128, CUX2, NIF3L1, OLA1P3, EVC2, THSD1, WDFY4, KBTBD6, LRAT, SLC11A2, LRRC8C, STX11, PRKCD, NACAD, EPHB6, GRID2, MLLT3, AGPAT3, SPAG16, IDH3B,
MYBL1, SLC25A25, MRPS5, FIGNL2, KLHL29, H4C1, TRAPPC4, BIN2, CYP4F29P, HERC2P9, PANK2, SALL4P5, CHST14, CPT1C, RSAD2, CFI, ZMIZ2, MAPK13, WDR72, RIC3, MC1R, TMEM200C, UVRAG, PLPP2, KRT8P46,
CLEC16A, SNW1, CDR2, ZNF513, DIP2A, ZNF414, ERCC6, AFTPH, CCDC82, CC2D2A, RNF19B, CRLF3, NFATC1, INTS7, SAMD9, SLC9A6, EDC4, OSBP2, NANOG, MOB2, IFIT2, AC087499.5, GTPBP1, RPGR, WRNIP1,
CYP17A1, PKD1P6, RIOX2, CACTIN, FKBP1A, ELFN1, CSK, SNX14, KIF3C, KAT7, STAMBP, ALG1L1P, ZNF639, PRDM5, TARBP2, TRAF4, NPTXR, GTF2E2, STAG3L2, ADGRA3, EEF1E1, RGS2, WRAP53, NUP54, DAPK3,
GABBR2, HCLS1, RASEF, MTF1, WFDC1, PCGF1, SCNM1, CARD14, NUP42, LGI4, TBCK, KEAP1, PXK, RAB3D, B4GALNT2, FAR2P1, ZBTB46, PLCB2, SMAD7, FHOD1, ADGRF1, RASSF2, RP11-5P22.1, IKZF3, KATNBL1,
PPIAP25, TRIM47, SCRN3, MR1, TRIM22, C5AR1, MEN1, ROCK1P1, STAB2, GCOM1, RUBCN, DYNC2I1, MYD88, NAB2, MGST1, XAF1, RAG2, SLC6A9, CYP3A5, TAP2, MARF1, DGKA, ZDHHC18, CAPN10, GOLGA6L4,
C15orf61, REXO1L6P, SEMA7A, SLC9A8, ACSM2A, ACSM2B, RIN2, DTNA, IRX3, PARP15, ADH1A, SCARA3, PRSS3, ARSJ, AGBL4, VTA1, FBXO30, FAIM2, ZNF671, TPRG1L, FAM184A, DNAJC1, TTC6, FEN1, KDM4A

Transcription factor: ZNF350 (zinc finger protein 350)
